essential tremor 5
Xenopus tropicalis, Alliance of Genome Resources disease annotations

An essential tremor that has material basis in heterozygous mutation in the TENM4 gene on chromosome 11q14.1.

Identifier: DOID:0111432
Synonyms: ETM5; hereditary essential tremor 5; TENM4-RELATED CONDITION
Parent terms: is a autosomal dominant disease; is a essential tremor
Evidence codes: IEA electronic annotation

Associated genes (1):
- tenm4 (teneurin transmembrane protein 4): implicated via orthology, IEA based on TENM4 (Hsa)
